GO term: regulation of dendrite morphogenesis
Species: Xenopus tropicalis
Database: Gene Ontology annotations
Description: Any process that modulates the frequency, rate or extent of dendrite morphogenesis.
Identifier: GO:0048814
Parent terms: is a regulation of anatomical structure morphogenesis; is a regulation of dendrite development
Regulates: regulates dendrite morphogenesis
Child terms with annotated genes: positive regulation of dendrite morphogenesis (4)
Aspect: biological process
Evidence codes: IBA biological aspect of ancestor

Genes annotated directly: involved in, IBA (6):
- efhc2 (EF-hand domain containing 2)
- hecw1 (HECT, C2 and WW domain containing E3 ubiquitin protein ligase 1)
- kctd12 (potassium channel tetramerization domain containing 12)
- kndc1 (kinase non-catalytic C-lobe domain (KIND) containing 1)
- lzts1 (leucine zipper, putative tumor suppressor 1)
- nedd4l (NEDD4 like E3 ubiquitin protein ligase)

Further genes annotated to more specific terms (4):
dbnl, ss18l1, dbn1, LOC101734770
